Organism: Homo sapiens
Source: GeneSigDB
Tissue: Prostate
Study organism: Human
Platform: affy_U133Plus2
Source paper: PMID 18245496, Table31

Genes (40):
MMP9, RASA4, STAT1, ADRB1, THEMIS2, GZMA, IFI44L, TCIM, IGKC, GPR183, SF1, ARL17A, PLGLB2, CRYBB2, CCL5, STAP1, IGKV1D-13, EIF2S3, AMFR, PI15, LGALS8, CD52, DUSP2, CCR7, CXCR4,
JCHAIN, ISG15, DNAJC15, ITK, APOLD1, LYZ, IL23A, CYTIP, ZNF654, ADAMDEC1, IL7R, PTPRC, IGHM, NTN3, IDO1

Signature: Prostate_Wallace08_63genes
Table 3. Most differently expressed tumor genes by race/ethnicity Note: Lower expressed is fold change of 0.7 or less
